# Secoisolariciresinol

Organism: Homo sapiens
Source: DSigDB
Evidence: PubChem bioassay activity

Targets (1):
- GFER (growth factor, augmenter of liver regeneration)
